Organism: Homo sapiens
Source: Enrichr library Rummagene transcription factors
Set type: gene sets mined from supplementary tables of open-access papers
Resource: https://rummagene.com/

Genes (219):
HIF1A, SMAD1, PRMT5, BTRC, MCM5, ITCH, MDM2, EEF2, TSC22D1, RBBP7, NOLC1, MAVS, PLA2G2A, FRMD6, PSMC4, CUL4A, MAP3K5, KAT5, PSMA3, CDKN2A, ATM, CTBP2, THAP7, S100A1, PPP2R1B,
USP42, RABAC1, PCK1, NEDD4, ASF1A, RAB8A, CLK1, ARHGEF7, RABGEF1, RRP1B, HSP90AA1, DDB1, LRIF1, TUBB2A, RPS6KB1, CRMP1, YY1, PPP4C, BAG6, CDKN1A, NEDD4L, UBE2Z, MSL2, HNRNPUL1, TRIM28,
CUL1, CHGB, CDK4, SAMSN1, MAPK9, ARRB2, TUBA3D, HSPA9, CDK5, BIRC3, HSPA8, WDR62, COPS8, ABL1, HDGF, CTDP1, IGF2, MAP3K3, SERPINH1, CASP8, HDAC7, H2AC20, RPL11, TSG101, TP53BP1,
COPS6, TUBA3C, RACK1, RBBP4, LARP1, KLC2, UBC, CDK9, TNIK, HDAC5, MTOR, DCAF7, ESR1, PRKCD, RPL5, RPL23, RAD21, XRCC6, CCDC85B, KRT18, HSP90AA4P, COPS4, YWHAZ, GABARAPL2, IKBKB,
COPS5, RPS27A, TSC1, SNRNP200, NOP56, ARAF, RB1, TRAIP, DYRK1A, SRRM1, KHDRBS1, KAT2B, BAZ1B, TRIM37, NEDD8, IMMT, PCNA, AMFR, H3-5, PRKCZ, MCM3, H3-3A, HSPA1A, ARRB1, NCOR2,
DAXX, NASP, UCHL5, BIRC2, PSMC3, LAMA4, CSNK1A1, PSMA7, RNPS1, MAPK3, APEX1, CDC5L, SETDB1, UCHL1, COPS3, GABARAP, PTPRS, NUCLEOLIN, UBE2D1, RUNX3, EP300, DISC1, PIN1, AKT1, AR,
SRRM2, HDAC1, RPS7, TK1, NCOR1, UBE2I, PPP2R1A, TUBB3, DRC9, PSMC5, MCM2, TBP, CHEK2, YWHAG, PCM1, BRD4, NOTCH1, HDAC6, HDAC3, STX5, PPP2R2B, COP1, CREBBP, SUMO1, YWHAE,
DENND4A, MCM7, CLSPN, RPA2, GSK3B, KAT8, YAP1, FOXO3, TRAF1, MCM6, LUC7L2, ATRIP, HGS, TERT, TF, BRD7, HSPA4, MARK3, ANXA7, TRAF2, RAC1, BAIAP2L1, SUMO2, STUB1, MCM4,
YWHAQ, DCC, RIPK1, WNK1, PHF8, RCC1, DEK, CTBP1, G3BP2, PDCD4, TERF1, TANK, SFN, MDM4, NPM1, KIF5B, PAFAH1B3, S100B, NR1H2

Gene list: PMC3669416-pone.0064838.s005.xls-wTP53-IRF8 IRF8
Study: PMC3669416
